Organism: Homo sapiens
Source: Harmonizome dataset HMDB Metabolites of Enzymes
Set type: metabolite
Association: protein-metabolite associations by manual literature curation
Measurement: association by literature curation

Genes (19):
- GUSB (glucuronidase beta)
- UGT1A1 (UDP glucuronosyltransferase family 1 member A1)
- UGT1A10 (UDP glucuronosyltransferase family 1 member A10)
- UGT1A3 (UDP glucuronosyltransferase family 1 member A3)
- UGT1A4 (UDP glucuronosyltransferase family 1 member A4)
- UGT1A5 (UDP glucuronosyltransferase family 1 member A5)
- UGT1A6 (UDP glucuronosyltransferase family 1 member A6)
- UGT1A7 (UDP glucuronosyltransferase family 1 member A7)
- UGT1A8 (UDP glucuronosyltransferase family 1 member A8)
- UGT1A9 (UDP glucuronosyltransferase family 1 member A9)
- UGT2A1 (UDP glucuronosyltransferase family 2 member A1 complex locus)
- UGT2A3 (UDP glucuronosyltransferase family 2 member A3)
- UGT2B10 (UDP glucuronosyltransferase family 2 member B10)
- UGT2B11 (UDP glucuronosyltransferase family 2 member B11)
- UGT2B15 (UDP glucuronosyltransferase family 2 member B15)
- UGT2B17 (UDP glucuronosyltransferase family 2 member B17)
- UGT2B28 (UDP glucuronosyltransferase family 2 member B28)
- UGT2B4 (UDP glucuronosyltransferase family 2 member B4)
- UGT2B7 (UDP glucuronosyltransferase family 2 member B7)

Set: Dehydroisoandrosterone 3-glucuronide
A steroid glucosiduronic acid having dehydroepiandrosterone as the steroid component. (Chemical Entities of Biological Interest Ontology, CHEBI_68834)
Link: http://www.hmdb.ca/metabolites/HMDB10327
